# PMC2395193__F3

Organism: Homo sapiens
Source: Harmonizome dataset PFOCR Pathway Figure Associations 2023
Set type: pathway

Gene networks identified in both recEbo-VP35/WT- and recEbo-VP35/R312A-infected cells compared to mock-infected and irradiated controls (Pathway Figure Optical Character Recognition, )

Genes (18):
- SUPT16H (SPT16 homolog, facilitates chromatin remodeling subunit)
- KITLG (KIT ligand)
- TANK (TRAF family member associated NFKB activator)
- ENO1 (enolase 1)
- RASSF1 (Ras association domain family member 1)
- RPL9 (ribosomal protein L9)
- TP53 (tumor protein p53)
- EMB (embigin)
- PSMC3 (proteasome 26S subunit, ATPase 3)
- SLC19A2 (solute carrier family 19 member 2)
- TRA (T cell receptor alpha locus)
- NARF (nuclear prelamin A recognition factor)
- CTNNA1 (catenin alpha 1)
- CDKN2A (cyclin dependent kinase inhibitor 2A)
- PCBP1 (poly(rC) binding protein 1)
- FOS (Fos proto-oncogene, AP-1 transcription factor subunit)
- TM4SF1 (transmembrane 4 L six family member 1)
- PGK1 (phosphoglycerate kinase 1)

Study: PMC2395193
Link: https://pfocr.wikipathways.org/figures/PMC2395193__F3.html
